Organism: Xenopus laevis
Source: Alliance of Genome Resources disease annotations
Evidence codes: IEA electronic annotation

Associated genes (2):
- clcnkb.S (chloride channel, voltage-sensitive Kb S homeolog): implicated via orthology, IEA based on CLCNKB (Hsa)
- clcnkb.L (chloride channel, voltage-sensitive Kb L homeolog): implicated via orthology, IEA based on CLCNKB (Hsa)

Disease: Bartter disease type 4b
A Bartter disease that has material basis in simultaneous mutation in both the CLCNKA and CLCNKB genes.
Identifier: DOID:0110146
Synonyms: BARTS4B; Bartter Syndrome, Infantile, with Sensorineural Deafness; Bartter Syndrome, Type 4B; Bartter syndrome, type 4b, digenic; BARTTER SYNDROME, TYPE 4B, NEONATAL, WITH SENSORINEURAL DEAFNESS; BARTTER SYNDROME, TYPE 4B, WITH SENSORINEURAL DEAFNESS
Parent terms: is a sensorineural hearing loss; is a Bartter disease
